LPCAT1
Homo sapiens, Harmonizome dataset Pathway Commons Protein-Protein Interactions

lysophosphatidylcholine acyltransferase 1. Lysophosphatidylcholine (LPC) acyltransferase (LPCAT; EC 2.3.1.23) catalyzes the conversion of LPC to phosphatidylcholine (PC) in the remodeling pathway of PC biosynthesis (Nakanishi et al., 2006 [PubMed 16704971]).[supplied by OMIM, May 2008] (NCBI Entrez Gene Database, 79888)

Link: http://www.ncbi.nlm.nih.gov/gene/79888
Set type: interacting protein
Association: protein-protein associations from low-throughput or high-throughput protein-protein interaction data
Measurement: association by data aggregation

Genes (599):
AARS1, ABCD1, ABCE1, ACACA, ACLY, ACOT8, ACSL1, ACSL3, ACSL4, ACTG1, ACTG2, ACTN1, ACTN2, ACTN3, ACTN4, ADK, AFG3L2, AGPAT5, AGPS, AHCY, AIFM1, AIMP1, AKAP8, AKAP8L, ALAD,
ALDH18A1, ALDH1L2, ALDH2, ALDH3A2, AP1B1, AP2B1, AP3B1, APEH, APMAP, ARAF, ARFGEF1, ARFGEF2, ARHGAP4, ARHGEF2, ARHGEF7, ARL8B, ATAD1, ATAD3A, ATAD3B, ATAD3C, ATG7, ATL3, ATP1A1, ATP1A2, ATP1A3,
ATP1A4, ATP1B3, ATP2A1, ATP2A2, ATP2A3, ATP2B1, ATP2B2, ATP2B3, ATP2B4, ATP4A, ATP5F1A, ATP5F1B, ATP5F1C, ATP5PB, ATP5PO, ATP6V1A, ATP6V1B2, ATP6V1H, ATR, ATXN10, AUP1, B3GNT1, BABAM2, BAG6, BCAP31,
BRMS1, BUB3, BZW2, CAD, CAMK2D, CAND1, CANX, CAP1, CAPN2, CAPRIN1, CAPZA1, CARD9, CARS1, CAT, CCNC, CCT2, CCT3, CCT4, CCT5, CCT6A, CCT7, CCT8, CDC37, CDIPT, CDK19,
CDK4, CDKN2A, CERS1, CHI3L1, CIP2A, CKAP4, CLCC1, CLGN, CLN6, CLPB, CLPTM1, CLPX, CLTC, CNNM3, CNOT10, CNOT11, CNOT3, COLGALT1, COMT, COPA, COPB1, COPB2, COPE, COPG1, COPG2,
CORO7, COXFA4, CPSF6, CPT1A, CSDE1, CSE1L, CSTF1, CSTF3, CTPS1, CTPS2, CTSB, CUL4A, CUL4B, CYB5R3, CYFIP1, CYFIP2, CYP51A1, CYRIA, CYRIB, DARS1, DCTN2, DDB1, DDOST, DDX20, DDX3X,
DHCR24, DHCR7, DHRS7, DHRS7B, DHX15, DHX9, DLST, DNAJA1, DNAJA2, DNAJB12, DNAJC9, DNM1, DNM1L, DNM2, DNM3, DOCK8, DPM1, DPYSL2, DYNC1H1, DYNC1I2, DYNC1LI1, DYNC1LI2, ECT2, EEF1D, EEF1G,
EEF2, EFTUD2, EIF3B, EIF3D, EIF3F, EIF3H, EIF4A1, EIF4A2, EIF4G1, EIF4G3, ELAVL1, ELMO2, EMD, EPHX1, ERGIC3, ERLIN1, ERLIN2, ESYT1, ESYT2, EXOC5, FAF2, FANCD2, FANCI, FAR1, FASN,
FDFT1, FKBP8, GALK1, GARS1, GART, GCN1, GDPD1, GFPT1, GFPT2, GLUD1, GMPS, GNA12, GNA13, GNAI2, GNAI3, GNAL, GNAO1, GNAS, GNAT3, GNPAT, GOLGA2, GPAT4, GRK2, GRK3, GTF2B,
HACD3, HACL2, HADHA, HADHB, HARS1, HAT1, HAUS5, HAX1, HEATR1, HEATR3, HECTD1, HIPK4, HLA-C, HM13, HNRNPA1, HNRNPD, HNRNPH1, HNRNPM, HNRNPR, HNRNPU, HSD17B12, HSP90AA1, HSP90AA2P, HSP90AA4P, HSP90AB1,
HSP90AB2P, HSP90AB4P, HSP90B1, HSPA1B, HSPA8, HSPA9, HSPD1, HUWE1, IARS1, IDH1, IDH2, IFIT1, IFIT3, IKBIP, IKBKB, IKBKG, ILF3, ILK, ILKAP, IMMT, IMPDH2, IPO5, IPO7, IPO8, IPO9,
IRS4, ITGB2, KARS1, KCTD12, KHSRP, KIF5A, KIF5B, KIF5C, KLC1, KLHDC2, KPNA2, KPNB1, KTN1, LAMTOR3, LANCL1, LARS1, LBR, LCP1, LETM1, LIMS1, LIMS2, LMAN2, LMBR1, LONP1, LPCAT2,
LRCH4, LRPPRC, LRRC59, LRRC8C, M6PR, MAGED1, MAPK1, MARS1, MCM2, MCM4, MCM6, MCM7, MDC1, MDN1, MED12, MED13, MED13L, MED14, MED15, MED16, MED17, MED20, MED23, MED24, MED25,
MED26, MED27, MED29, MED4, MED8, MED9, MOGS, MON2, MSH2, MTA2, MTDH, MTX1, MYH9, MYO1E, MYO1F, NCAPG, NCKAP1L, NCLN, NCSTN, NDUFS1, NDUFS2, NDUFS3, NEK9, NIBAN1, NIPSNAP1,
NLRX1, NOMO1, NONO, NOP58, NRDC, NRF1, NSDHL, NSF, NUCLEOLIN, NUP188, NUP205, NUP210, NUP93, OGDH, OGDHL, OGT, OLA1, OPLAH, OSBPL8, OTULINL, PABPC1, PABPC3, PABPC4, PAICS, PARVA,
PARVB, PCBP1, PCBP2, PCK1, PDCD6IP, PDHA1, PDHB, PDIA6, PFKL, PFKP, PGAM5, PGRMC1, PGRMC2, PHGDH, PIKFYVE, PLA2G4A, PLAA, PLIN3, PLOD1, PLS1, PLS3, PML, PNKD, POLD1, POLR2A,
POLR2B, PPA2, PPP1CA, PPP1CB, PPP1CC, PPP2CB, PPP2R2A, PPP6C, PPT1, PRKACA, PRKACB, PRKAG1, PRKAR2A, PRKCD, PRKDC, PRMT1, PRMT5, PRR4, PSMC3, PSMC4, PSMC5, PSMC6, PSMD1, PSMD11, PSMD12,
PSMD13, PSMD14, PSMD2, PSMD3, PSMD6, PSMD7, PTGES2, PTK2B, PTOV1, PTPN1, PYCR2, QARS, RAB11A, RAB14, RAB2A, RAB4A, RAB5B, RAB5C, RAB6A, RAB7A, RAB8A, RACK1, RAD23B, RAF1, RAI14,
RARS1, RBBP4, RBBP7, RDH11, RDH13, RFC1, RFC3, RHOT1, RHOT2, RNH1, RNPEP, RPL14, RPL3, RPLP0, RPN1, RPS6KA1, RPS6KA2, RPS6KA3, RRM1, RSU1, RTN4, RUVBL1, SACM1L, SAP130, SAP25,
SAP30, SART3, SCAMP3, SCCPDH, SCFD1, SCFD2, SCO2, SCYL1, SDF4, SDHA, SEC22B, SEC23B, SEC61A1, SEC63, SEH1L, SERPINB8, SERPINH1, SF3A1, SFXN2, SFXN3, SH3BP1, SIN3A, SIN3B, SLC1A5, SLC25A12,
SLC25A13, SLC25A24, SLC25A3, SLC25A5, SLC3A2, SLC7A5, SMARCB1, SMC1A, SMC3, SPAG5, SPTLC1, SPTLC2, SQOR, SRP68, SRP72, SRPRA, SRPRB, SSR1, SSR4, STAT3, STT3A, STT3B, STUB1, STXBP2, SUCLA2,
SUN2, SURF4, SYNCRIP, TARS1, TBC1D15, TBCD, TCP1, TECR, TFRC, TIMM50, TM9SF4, TMED9, TMEM161A, TMPO, TMX1, TNPO1, TNPO2, TOMM70, TOR1AIP1, TPP1, TRABD, TRAFD1, TRAP1, TRIM28, TRIP13,
TTI1, TTLL12, TUBA1B, TUBA1C, TUBAL3, TUBB1, TUBB3, TUBB4A, TUBB4B, TUBB8, TUFM, UBA1, UBA7, UBC, UBE3C, UNC45A, UQCRC2, USP15, VAC14, VARS1, VAT1, VCP, VDAC2, VKORC1, VPS35,
WASHC5, WDR6, WDR77, WRNIP1, XPO1, XPO4, XPO5, XPO7, XPOT, XRCC4, XRCC5, XRCC6, YME1L1, YTHDF2, YWHAB, YWHAE, YWHAG, YWHAQ, YWHAZ, ZC3HAV1, ZMPSTE24, ZNF281, ZNF568, ZWILCH
